GO term: Barr body
Species: Mus musculus
Database: Gene Ontology annotations
Description: A structure found in a female mammalian cell containing an unpaired X chromosome that has become densely heterochromatic, silenced and localized at the nuclear periphery.
Identifier: GO:0001740
Parent terms: is a nuclear chromosome; is a X chromosome
Aspect: cellular component
Evidence codes: IBA biological aspect of ancestor; IDA direct assay; IEA electronic annotation; ISO sequence orthology

Genes annotated directly (4):
- Lrif1 (ligand dependent nuclear receptor interacting factor 1): located in, IDA PMID:26391951; IEA; ISO
- Macroh2a1 (macroH2A.1 histone): located in, IEA; ISO; ISO PMID:11331621
- Macroh2a2 (macroH2A.2 histone): located in, IEA; ISO PMID:11331621
- Smchd1 (SMC hinge domain containing 1): is active in, IBA | located in, IDA PMID:18425126; IDA PMID:26391951; IEA; ISO

Shown not to apply (1):
- H2az1 (H2A.Z variant histone 1): located in, ISO PMID:11331621
